Perivascular Epithelioid Cell Neoplasms
Homo sapiens, DisGeNET, all sources

UMLS: C1300127
Class: Neoplastic Process

Score 0.3 or more (1):
NF2

Score 0.1 to 0.3 (1):
TFE3

Score below 0.1, mostly text-mined (29):
TSC2, CTSK, TSC1, MTOR, MITF, ACTB, CD68, DES, KIT, NONO, VIM, BRCA2, CALD1, MLANA, IGFBP7, KDR, MET, NOS1, NOS2, PDGFRA, RAD51B, SFPQ, PMEL, TP53, PAX8,
TFEB, RBMX, APH1A, ANO1
